GO term: cellular response to triterpenoid
Species: Rattus norvegicus
Database: Gene Ontology annotations
Description: Any process that results in a change in state or activity of a cell (in terms of movement, secretion, enzyme production, gene expression, etc.) as a result of a triterpenoid stimulus.
Identifier: GO:1905837
Parent terms: is a cellular response to lipid; is a response to triterpenoid
Aspect: biological process
Evidence codes: IEP expression pattern

Genes annotated directly (1):
- Actr3 (actin related protein 3): involved in, IEP PMID:20566646
